Transcription factor: HOXA10 (homeobox A10)
Species: Homo sapiens
Database: ChEA3 tissue library, hematopoietic
Content: genes co-expressed with the factor in samples of this tissue

Co-expressed genes (300):
HOXA11, HOXA9, HOXA6, STAC3, HOXA5, IRX3, HOMER3, GOLGA8N, AK2, NKX2-3, RP11-201K10.3, OSBPL5, CARD9, PARVG, VIM, AC055876.1, SLC38A10, CACNA2D4, COL9A2, APOC4-APOC2, ADGRA2, TBC1D9B, CLEC11A, MAN2B1, PLPPR3,
LPL, MAP1LC3A, TP53INP2, CTSG, ARTN, AIFM3, HOXB3, RP11-578F21.10, INPPL1, RPS24, IRX5, FLT3, CFD, CCL23, HDAC10, GOLGA8J, KCNAB2, SIRPB3P, SLC75A1, TRBV8-2, BAHCC1, ITGA7, ACADVL, LTB4R2, SRGN,
GAA, MEF2D, TMEM102, AHNAK, APH1A, RPL12, RP3-431A14.4, TSKS, HOXA4, EMB, CAT, AKT1, DPP7, CT45A5, GOLGA8Q, PIWIL4, CHPF2, RNF175, COL4A5, SSH3, RPL10A, FUT4, STING1, ERLIN1, MAMDC2,
RNF220, RP1-20I3.3, U2AF2, PPP1R27, CLCN7, PBX3, CT45A3, CEBPA, FRAT1, FLNA, HOXA13, DMXL2, FOXC1, ESYT2, RFX8, CPXM1, AGT, HOXA3, ELF4, RNASE2, RPL26, RP11-1180F24.1, MYADM, RXFP2, GOLGA2P3Y,
GOLGA8M, PCSK4, ACTN4, RHPN1, PLXNB2, FOSB, ARHGAP4, GOLGA8S, TPT1, SLC38A12, HNRNPL, LRCH4, HTR7, NOP9, VSIR, FOSL2, ZNF503, ZNF219, KRTAP5-3, HOXB8, AP5B1, ZNF768, RPS4X, ETS2, ARMH1,
ST3GAL3, SLC2A4RG, PRDM8, MYO15B, ZFP36L2, HMX2, BMI1, MBNL1, SLC26A1, SPN, FES, FIGNL2, NUP210, ARHGAP33, RPL22, TAGLN2, HOXA7, MFSD1, TOP1MT, CES1, MYO1G, RP11-261B23.1, LMNA, ATF6B, SLC25A29,
TELO2, JUN, BTBD2, RPS6KA4, PRR12, SPNS2, GRN, PLD4, ANXA1, PPP6R1, RUNX1, ARF3, HNRNPUL1, BLTP2, RP11-578F21.6, OS9, ACTR1B, AVPR2, ACTG1, P2RY4, DNM1P32, RP11-271K11.1, SDF4, MBOAT7, MACROH2A1,
ATP8B4, LENG8, FGF10, ZBTB12, ANAPC2, KRT17P2, ZNF185, TNRC18, EEF2, QSOX1, LRFN4, DDX39B, PAQR4, RPL11, RPL22P18, RPL39, PRSS57, NCR2, CPT1A, EIF4A1, ATXN7L3, PKD1P1, CHD3, APLP2, TMEM164,
DGKZ, HNRNPUL2-BSCL2, PARP10, DLG4, FLII, OR5M1, NPHP4, CENPB, ATRN, MTA1, SF3A1, ZNF513, KLF16, RPL6, PLD3, AC005943.2, RHBDL3, XBP1, RP11-1212A22.1, FSCN1P1, GNB1, AKR7A2, SH3BP1, MCL1, KRT17P6,
SF1, TPP1, LAMP1, PTBP1, EIF4H, RPL19, ADGRG5, HNRNPFP1, FBXL19, ARHGDIA, FOXD4, OR6L1P, HNRNPLP2, SUN2, SSBP4, EEPD1, HOXB1, CHST13, BCL2L10, ZDHHC8, NPEPL1, TRGC1, HMGA1P8, NEURL4, GANAB,
IRF2BP2, RP11-5A19.5, FAAP100, RALY, GMDS, CCL1, RP4-673D20.4, CSTA, ARHGAP45, MBD6, RP11-958N24.1, SYMPK, DOCK2, DAZAP1, SCRIB, GAS7, CAPN1, RP11-23J18.1, CORO1B, MVB12B, GNA15, CD70, RP11-26F2.2, CICP14, NCOR2,
USP19, CPD, RP11-488L18.4, ATG16L2, MAZ, CPSF1, KIFC2, ZBTB33, ACAP3, PRPF19, HNRNPA0, AZU1, RPL4, KLF6, ST3GAL4, KRT8P26, HIGD1AP18, RPS2P5, SRRM2, CNTROB, RP4-816N1.8, ARHGEF40, MATN4, TGOLN2, STAT6
